FOXS1 (forkhead box S1)
Homo sapiens, ChEA3 tissue library, ovary

Content: genes co-expressed with the factor in samples of this tissue

Co-expressed genes (300):
ERBB2, HMGN1P6, RP11-235D19.4, DHRS2, ZKSCAN8P2, AP3S1, RESF1, MIEN1, GJA8, CTC-422A18.2, PAPLN, PCBP2P1, DNM1L, CPSF4L, KRT16P5, OR13Z3P, CTD-2287O16.3, OR13Z2P, HMGN1P36, RP11-420K14.2, RP11-552J9.12, ABLIM1, AC104131.1, MTCO2P32, CXADRP1,
RP11-7F17.1, ABHD17AP6, CTC-352P4.1, FHP1, RP11-21I4.3, MAPRE1P3, C19orf18, MRPS21P8, ZNF680P1, PPP1R1B, NGEF, CAP2P1, DDX11L10, RHBDL3, RP3-431A14.4, SNX6P1, H2AC14, KIRREL1, STARD3, RIOX1, ADNP2, OR52Q1P, AC138035.3, RP11-438N5.4, TRAPPC10,
SLC25A36P1, RP11-337C18.4, AL022345.7, RP11-118M12.2, MTCYBP14, CICP18, RP11-2G1.2, MFAP3L, RP11-548K12.3, BNIP3P24, OR11H7, RP5-874C20.6, HMGN1P13, SYT16, BCRP9, TCF24, RP4-595K12.2, ZNF726, NPFF, AL050303.11, ICMT, RP11-934B9.3, OR4K12P, RIMS4, AF196972.3,
AC119403.1, UNC93B8, VENTXP6, CTD-2561J22.3, SORCS2, TUBB, GNG12, RP11-361F19.1, RP11-1365D11.1, H3C10, RP11-515C16.1, RP11-690D19.4, RP11-1021O19.2, RP11-447G11.1, PYGB, PANK2, PNMA1, CEP78, H1-6, RP11-295P22.2, CHST2, CAPRIN2, SH3GL3, RP11-50I19.1, SNX19P1,
TMEM191A, ATP5PBP5, GPR158, CTD-3018O17.6, NKAIN4, RP11-34E5.4, PDXK, NPFFR2, AFAP1L2, SPRR2B, MSANTD2P1, AGPS, RP11-126O22.1, HDAC11, TUBB3P2, ZNF213, CTD-3018O17.5, S100A4, H3C2, CYP1B1, RP5-874C20.7, SC5D, NTF6B, RP13-16H11.9, TEPSIN,
VN1R107P, HCG4P11, RP11-857B24.2, AC073387.2, H2BC14, AMTN, NONO, OR6R2P, TUBAL3, CTC-559E9.13, COL26A1, VN2R19P, TMEM95, MELK, H2AC12, ATG12, H3C3, EIF4H, RP11-640N20.1, VN1R8P, OR2AD1P, YARS2, GYG1P2, RARS1P1, RP11-697E23.1,
ZNF606, CTC-479C5.11, AC138623.1, VN1R96P, RP11-197B12.1, ZNF299P, RP11-163O19.8, CRYGGP, ANKRD10, RFESDP1, M1AP, CTD-2583A14.1, H2BC17, CALML3, RP1-97D16.1, AGPAT4, CTD-2367A17.1, FLNA, VCP, RHOT1P3, CTD-2666L21.1, H2BC13, SMARCE1, VN1R90P, MRPL49P2,
VN1R70P, ARHGEF12, ITGA3, PGLYRP1, RP11-255H23.5, VN1R85P, PTGIS, LAPTM4B, RP11-278C7.2, ZNF689, PAGE5, AL590762.7, MARCHF11, FFAR3, RP11-23J9.6, MLLT10P2, ZNF300, RP11-420K14.3, OR2N1P, F2RL1, CTBP2P2, LAMC1, TWSG1, CLMP, MTCO2P31,
PCDHB4, OR14L1, SMAD7, SLC7A11, RCC2, RP11-57B24.1, MTND4LP20, FGF2, H2AC11, MRPL42P4, ARL4C, JPH3, RP11-570J4.1, DPP3P2, ACACA, GIP, VN1R87P, SPIN1, RP11-487E1.2, RP11-173A8.2, AVPR2, LTA4H, ZNF263, STMN1P1, RP11-354B3.1,
SEPTIN2, RP11-213G2.5, H2BC11, MT1JP, DENND5B, GTF2IP2, GINS1, TBX15, BNIP3P10, MTATP6P31, UGT2B26P, CALR, ANO5, RP11-554D15.2, HAPSTR1, H2BC5, SCNN1G, RP11-263K19.8, MFF, IPMKP1, CTC-325H20.7, SV2B, BNIP3P4, ZNF730, IGHVIII-38-1,
ATMIN, ZNF729, BNIP3P38, HCG4, CDPF1, ZNF229, RP11-554D14.5, CCDC68, CTNNA1, AC073415.2, BLMH, H2AC4, ERAP2, ALDH18A1, RPS27P26, PPP1R1AP2, RP11-471M2.4, NXPH3, AASDHPPT, KIF18BP1, BNIP3P26, ABHD3, LLNLF-191C12.1, CERK, OR1R1,
INCENP, AC138517.5, AC018892.3, DCAF12, RP3-435K13.1, VN1R42P, KRT16P6, H2AC17, KCNA5, CD70, RP11-588H23.5, KNOP1P5, COX7B2, MSLNL, S100A6, MALT1, ACTRT3, RP11-758B24.1, ZNF815P, AATF, IFT52, ZNF582, H2AC13, HAS3, LHX1
